MP:0001377 abnormal mating frequency
Mus musculus, Enrichr library MGI Mammalian Phenotype 2017

Set type: genes associated with a phenotype

Genes (12):
Braf Csf1 Tle5 Arid5b Cyp19a1 Sptbn4 Ddo Ube2q1 Adcyap1 Serpine2 Irs2 Aff4
